regulation of membrane potential
Danio rerio, Gene Ontology annotations

Any process that modulates the establishment or extent of a membrane potential, the electric potential existing across any membrane arising from charges in the membrane itself and from the charges present in the media on either side of the membrane.

Identifier: GO:0042391
Parent terms: is a regulation of biological quality
Child terms with annotated genes: action potential (45); regulation of membrane depolarization (6); regulation of mitochondrial membrane potential (2); membrane depolarization (17); regulation of postsynaptic membrane potential (59); membrane hyperpolarization (1); regulation of membrane repolarization (3); membrane repolarization (2); regulation of cardiac muscle cell membrane potential (1); regulation of action potential (16)
Aspect: biological process
Evidence codes: IBA biological aspect of ancestor; IDA direct assay; IEA electronic annotation

Genes annotated directly (1):
- slc26a5 (solute carrier family 26 member 5): acts upstream of or within, IDA PMID:17272340

Genes annotated directly: involved in, IEA (6):
chrna1, gba1, grm1a, kcnq1.1, kcnq1.2, nalcn

Genes annotated directly: involved in, IBA (9):
chrna11, chrna8, grin1b, kcnh1b, kcnh3, kcnh5b, piezo1, popdc1, popdc2

Further genes annotated to more specific terms (120):
- chrna4a
- kcng4b (potassium voltage-gated channel modifier subfamily G member 4b)
- gabra2a (gamma-aminobutyric acid type A receptor subunit alpha2a)
- chrnb5b (cholinergic receptor, nicotinic, beta 5b)
- kcna3b
- rab11a (RAB11a, member RAS oncogene family)
- chrna10b
- mllt11 (MLLT11 transcription factor 7 cofactor)
- grin2bb (glutamate ionotropic receptor NMDA type subunit 2B b)
- kcna4 (potassium voltage-gated channel subfamily A member 4)
- gabra6a (gamma-aminobutyric acid type A receptor subunit alpha6a)
- kcng3 (potassium voltage-gated channel modifier subfamily G member 3)
- grin2aa (glutamate ionotropic receptor NMDA type subunit 2A a)
- kcnb1 (potassium voltage-gated channel subfamily B member 1)
- rangrf (RAN guanine nucleotide release factor)
- pcdh19 (protocadherin 19)
- insyn1 (inhibitory synaptic factor 1)
- glrba (glycine receptor, beta a)
- grik4 (glutamate ionotropic receptor kainate type subunit 4)
- kcne4 (potassium voltage-gated channel subfamily E regulatory subunit 4)
- kcnv1 (potassium voltage-gated channel modifier subfamily V member 1)
- p2rx8 (purinergic receptor P2X, ligand-gated ion channel, 8)
- sv2a (synaptic vesicle glycoprotein 2A)
- cacna1fa (calcium voltage-gated channel subunit alpha1 Fa)
- akap6 (A-kinase anchoring protein 6)
- spout1 (SPOUT domain containing methyltransferase 1)
- si:ch73-334d15.4 (si:ch73-334d15.4)
- npas4a (neuronal PAS domain protein 4a)
- p2rx4a (purinergic receptor P2X, ligand-gated ion channel, 4a)
- pid1 (phosphotyrosine interaction domain containing 1)
- kcnb2a (potassium voltage-gated channel subfamily B member 2a)
- gria3b (glutamate ionotropic receptor AMPA type subunit 3b)
- scn4aa (sodium channel, voltage-gated, type IV, alpha, a)
- glra4b (glycine receptor, alpha 4b)
- kcna2a
- gabra6b (gamma-aminobutyric acid type A receptor subunit alpha6b)
- gna14a (G protein subunit alpha 14a)
- tsc2 (TSC complex subunit 2)
- chrne (cholinergic receptor, nicotinic, epsilon)
- grik6 (glutamate receptor, ionotropic, kainate 6)
- hcn3 (hyperpolarization activated cyclic nucleotide gated potassium channel 3)
- grm1b (glutamate metabotropic receptor 1b)
- kcnf1b (potassium voltage-gated channel modifier subfamily F member 1b)
- kcnc3b (potassium voltage-gated channel subfamily C member 3b)
- grin3bb (glutamate ionotropic receptor NMDA type subunit 3B b)
- kcnb2b (potassium voltage-gated channel subfamily B member 2b)
- chrna9b
- p2rx5 (purinergic receptor P2X, ligand-gated ion channel, 5)
- kcnd1 (potassium voltage-gated channel subfamily D member 1)
- s100p (S100 calcium binding protein P)
- gabrb3 (gamma-aminobutyric acid type A receptor subunit beta3)
- rnf207b (ring finger protein 207b)
- phf21ab (PHD finger protein 21Ab)
- chrnb2 (cholinergic receptor, nicotinic, beta 2)
- kcnc1b (potassium voltage-gated channel subfamily C member 1b)
- chrna9a (cholinergic receptor, nicotinic, alpha 9a)
- kcna5
- kcng4a (potassium voltage-gated channel modifier subfamily G member 4a)
- si:ch211-264f5.8 (si:ch211-264f5.8)
- scn1lab (sodium channel, voltage-gated, type I like, alpha b)
- kcna10a (potassium voltage-gated channel subfamily A member 10a)
- si:ch211-266g18.10 (si:ch211-266g18.10)
- kcng2 (potassium voltage-gated channel modifier subfamily G member 2)
- gabra5 (gamma-aminobutyric acid type A receptor subunit alpha5)
- kcnmb3 (potassium calcium-activated channel subfamily M regulatory beta subunit 3)
- kcnd2 (potassium voltage-gated channel subfamily D member 2)
- chrnb1l (cholinergic receptor, nicotinic, beta 1 (muscle) like)
- si:rp71-39b20.4 (si:rp71-39b20.4)
- kcna1b (potassium voltage-gated channel subfamily A member 1b)
- scn12aa (sodium channel, voltage gated, type XII, alpha a)
- kctd7 (potassium channel tetramerization domain containing 7)
- glra3 (glycine receptor, alpha 3)
- cln8 (CLN8 transmembrane ER and ERGIC protein)
- gna15.2 (G protein subunit alpha 15, tandem duplicate 2)
- grik2 (glutamate ionotropic receptor kainate type subunit 2)
- slc4a3 (solute carrier family 4 member 3)
- pnpo (pyridoxamine 5'-phosphate oxidase)
- kcnv2a (potassium voltage-gated channel modifier subfamily V member 2a)
- kcna1a (potassium voltage-gated channel subfamily A member 1a)
- grid1b (glutamate ionotropic receptor delta type subunit 1b)
- tmem161b (transmembrane protein 161B)
- scn8ab (sodium channel, voltage gated, type VIII, alpha subunit b)
- grik5 (glutamate ionotropic receptor kainate type subunit 5)
- p2rx3a (purinergic receptor P2X, ligand-gated ion channel, 3a)
- chrna2b (cholinergic receptor nicotinic alpha 2b subunit)
- chrna10a (cholinergic receptor, nicotinic, alpha 10a)
- grin3ba (glutamate ionotropic receptor NMDA type subunit 3B a)
- si:ch211-251b21.1 (si:ch211-251b21.1)
- insyn2aa
- gria2a (glutamate ionotropic receptor AMPA type subunit 2a)
- gabrg1 (gamma-aminobutyric acid type A receptor subunit gamma1)
- grid1a (glutamate ionotropic receptor delta type subunit 1a)
- depdc5 (DEP domain containing 5, GATOR1 subcomplex subunit)
- hcn4l (hyperpolarization activated cyclic nucleotide-gated potassium channel 4l)
- grik3 (glutamate ionotropic receptor kainate type subunit 3)
- arxa (aristaless related homeobox a)
- chrnb5a (cholinergic receptor, nicotinic, beta 5a)
- chd2 (chromodomain helicase DNA binding protein 2)
- kcnab2b (potassium voltage-gated channel subfamily A regulatory beta subunit 2b)
- si:dkey-43k4.5 (si:dkey-43k4.5)
- grik1a (glutamate ionotropic receptor kainate type subunit 1a)
- chrna3 (cholinergic receptor, nicotinic, alpha 3)
- strada (STE20 related adaptor alpha)
- kcnd3 (potassium voltage-gated channel subfamily D member 3)
- grid2 (glutamate ionotropic receptor delta type subunit 2)
- insyn2ab (inhibitory synaptic factor 2Ab)
- hcn2b (hyperpolarization activated cyclic nucleotide gated potassium and sodium channel 2b)
- glra4a (glycine receptor, alpha 4a)
- hcn4 (hyperpolarization activated cyclic nucleotide gated potassium channel 4)
- chrng (cholinergic receptor, nicotinic, gamma)
- gabra1 (gamma-aminobutyric acid type A receptor subunit alpha1)
- scn4ab (sodium channel, voltage-gated, type IV, alpha, b)
- chrnb4 (cholinergic receptor nicotinic beta 4 subunit)
- kcna10b
- glra1 (glycine receptor, alpha 1)
- gna15.4 (G protein subunit alpha 15, tandem duplicate 4)
- p2rx3b (purinergic receptor P2X, ligand-gated ion channel, 3b)
- grik1b (glutamate ionotropic receptor kainate type subunit 1b)
- grin2ca (glutamate receptor, ionotropic, N-methyl D-aspartate 2Ca)
- kcna3a (potassium voltage-gated channel subfamily A member 3a)
